# MGE_240, allen brain

Organism: Homo sapiens
Source: Human Reference Atlas ASCT+B tables
Organ: allen brain
References: Siletti, Kimberly et al. 2022. "Transcriptomic diversity of cell types across the adult human brain." bioRxiv. https://doi.org/10.1101/2022.10.12.511898; https://doi.org/10.1101/2022.10.12.511898

Gene markers (4):
- FBN2 (fibrillin 2)
- RP11-656G20.1
- SYT10 (synaptotagmin 10)
- TAFA4 (TAFA chemokine like family member 4)

Located in: cerebral cortex
